Organism: Gallus gallus
Source: miRDB v6.0
Method: targets predicted by MirTarget, scored from 50 to 100; a score above 80 is most likely real

Predicted targets, score 80 to 90 (94):
- DACT2 (dishevelled binding antagonist of beta catenin 2)
- NCF4 (neutrophil cytosolic factor 4)
- ADD3 (adducin 3 (gamma))
- EIF2B2 (eukaryotic translation initiation factor 2B subunit beta)
- LOC121106434 (thymic stromal cotransporter homolog)
- SCN8A (sodium voltage-gated channel alpha subunit 8)
- MYPN (myopalladin)
- SVOPL (SVOP like)
- FYB1 (FYN binding protein 1)
- TPP2 (tripeptidyl peptidase 2)
- KCNT2 (potassium sodium-activated channel subfamily T member 2)
- BICC1 (BicC family RNA binding protein 1)
- ATF7IP (activating transcription factor 7 interacting protein)
- GABRG1 (gamma-aminobutyric acid type A receptor gamma1 subunit)
- ATG4A (autophagy related 4A cysteine peptidase)
- UBE2R2L (ubiquitin conjugating enzyme E2 R2)
- UFL1 (UFM1 specific ligase 1)
- GLS2 (glutaminase 2)
- KEL (Kell metallo-endopeptidase)
- LPP (LIM domain containing preferred translocation partner in lipoma)
- CAST (calpastatin)
- SNX10 (sorting nexin 10)
- KIAA0232 (KIAA0232)
- CP (ceruloplasmin)
- CDCA7L (cell division cycle associated 7 like)
- TRMT6 (tRNA methyltransferase 6)
- VSTM2A (V-set and transmembrane domain containing 2A)
- MEX3A (mex-3 RNA binding family member A)
- NR2E1 (nuclear receptor subfamily 2 group E member 1)
- ZDHHC2 (zinc finger DHHC-type containing 2)
- PHF20 (PHD finger protein 20)
- CHL1 (cell adhesion molecule L1 like)
- GPR39 (G protein-coupled receptor 39)
- UST (uronyl 2-sulfotransferase)
- RSPO1 (R-spondin 1)
- QKI (QKI, KH domain containing RNA binding)
- RORA (RAR related orphan receptor A)
- TRMU (tRNA 5-methylaminomethyl-2-thiouridylate methyltransferase)
- ABCG1 (ATP binding cassette subfamily G member 1)
- ELAVL4 (ELAV like RNA binding protein 4)
- WSB1 (WD repeat and SOCS box containing 1)
- CNTNAP5 (contactin associated protein 5)
- TIAM1 (T-cell lymphoma invasion and metastasis 1)
- CEP120 (centrosomal protein 120)
- FAM228 (family with sequence similarity 228)
- ZBTB7C (zinc finger and BTB domain containing 7C)
- GNAQ (G protein subunit alpha q)
- PMPCA (peptidase, mitochondrial processing alpha subunit)
- GSK3A (glycogen synthase kinase 3 alpha)
- CALCA (calcitonin)
- POU2F1 (POU class 2 homeobox 1)
- TET2 (tet methylcytosine dioxygenase 2)
- LARGE1 (LARGE xylosyl- and glucuronyltransferase 1)
- RALGPS2 (Ral GEF with PH domain and SH3 binding motif 2)
- RAC1 (ras-related C3 botulinum toxin substrate 1 (rho family, small GTP binding protein Rac1))
- CHMP3 (charged multivesicular body protein 3)
- KLHL15 (kelch like protein 15)
- CLCN1 (chloride voltage-gated channel 1)
- SP1 (Sp1 transcription factor)
- DIO1 (deiodinase, iodothyronine type I)
- TNS3 (tensin 3)
- KIF26B (kinesin family member 26B)
- SLC2A13 (solute carrier family 2 member 13)
- TCF3 (transcription factor 3)
- TTBK2 (tau tubulin kinase 2)
- FLRT3 (fibronectin leucine rich transmembrane protein 3)
- FLRT2 (fibronectin leucine rich transmembrane protein 2)
- HOMER1 (homer scaffolding protein 1)
- C10orf71 (C10orf71 homolog)
- NSUN3 (NOP2/Sun RNA methyltransferase family member 3)
- SLC46A3 (solute carrier family 46 member 3)
- PLCB4 (phospholipase C beta 4)
- NCOA3 (nuclear receptor coactivator 3)
- ARNTL (aryl hydrocarbon receptor nuclear translocator like)
- PHF3 (PHD finger protein 3)
- MAPK4 (mitogen-activated protein kinase 4)
- CMTM7 (CKLF like MARVEL transmembrane domain containing 7)
- QRSL1 (glutaminyl-tRNA amidotransferase subunit QRSL1)
- BUD13 (BUD13 homolog)
- STXBP5 (syntaxin binding protein 5)
- PDZRN4 (PDZ domain containing ring finger 4)
- CHMP7 (charged multivesicular body protein 7)
- SLITRK5 (SLIT and NTRK like family member 5)
- PTDSS2 (phosphatidylserine synthase 2)
- RBMS3 (RNA binding motif single stranded interacting protein 3)
- LRRC2 (leucine rich repeat containing 2)
- VGLL4 (vestigial like family member 4)
- HDGFRP3 (hepatoma-derived growth factor, related protein 3)
- HECW1 (HECT, C2 and WW domain containing E3 ubiquitin protein ligase 1)
- CSMD1 (CUB and Sushi multiple domains 1)
- MKX (mohawk homeobox)
- SPATA17 (spermatogenesis associated 17)
- CFLAR (CASP8 and FADD like apoptosis regulator)
- RASGEF1A (RasGEF domain family member 1A)

Predicted targets, score 90 to 100 (28):
- ABCC1 (ATP binding cassette subfamily C member 1)
- AGFG1 (ArfGAP with FG repeats 1)
- AMPH (amphiphysin)
- ANGPTL7 (angiopoietin like 7)
- CACNA2D1 (calcium voltage-gated channel auxiliary subunit alpha2delta 1)
- CAMK1D (calcium/calmodulin dependent protein kinase ID)
- CDKAL1 (CDK5 regulatory subunit associated protein 1 like 1)
- CHAC2 (ChaC cation transport regulator homolog 2)
- CREB1 (cAMP responsive element binding protein 1)
- EIF4G3 (eukaryotic translation initiation factor 4 gamma 3)
- EMP1 (epithelial membrane protein 1)
- FAM120C (family with sequence similarity 120C)
- GATA4 (GATA binding protein 4)
- IKZF5 (IKAROS family zinc finger 5)
- IL6 (interleukin 6)
- JPH3 (junctophilin 3)
- MPP7 (membrane palmitoylated protein 7)
- NRXN1 (neurexin 1)
- NUDT19 (nudix hydrolase 19)
- ONECUT2 (one cut homeobox 2)
- P2RX5 (purinergic receptor P2X 5)
- PCASP1 (paracaspase 1)
- SLITRK4 (SLIT and NTRK like family member 4)
- ST8SIA5 (ST8 alpha-N-acetyl-neuraminide alpha-2,8-sialyltransferase 5)
- TEAD1 (TEA domain transcription factor 1)
- TESK2 (testis associated actin remodelling kinase 2)
- URM1 (ubiquitin related modifier 1)
- XKR6 (XK related 6)

Transcript models since retired from RefSeq, score 80 or more (113):
- XM_015291439
- XM_015293214
- XM_015298024
- XM_015285308
- XM_015291435
- XM_015285042
- XM_015278889
- XM_004942018
- XM_015291913
- XM_015283742
- XM_015291438
- XM_015276224
- XM_004941095
- XM_015278888
- XM_015284851
- XM_015285351
- XM_015284849
- XM_015284948
- XM_015284690
- XM_015278020
- XM_015297545
- XM_015283485
- XM_015286977
- XM_015291907
- XM_015286335
- XM_015284853
- XM_015294116
- XM_015287278
- XM_015287964
- XM_015291440
- XM_015284847
- XM_015283741
- XM_015287280
- XM_015293216
- XM_015287939
- XM_015298021
- XM_015299657
- XM_015289425
- XM_015298025
- XM_015286008
- XM_015289830
- XM_015284689
- XM_015277342
- XM_015287281
- XM_004940455
- XM_015284850
- XM_015290559
- XM_015298022
- XM_015281621
- XM_015278887
- XM_015287388
- XM_015286976
- XM_015286330
- XM_015285356
- XM_015276512
- XM_015296273
- XM_418870
- XM_015280621
- XM_015284958
- XM_015277341
- XM_015287275
- XM_015283993
- XM_015278017
- XM_015281283
- XM_015298023
- XM_004949031
- XM_015282045
- XM_004944816
- XM_416699
- XM_015294037
- XM_015281619
- XM_015281620
- XM_015295887
- XM_015283631
- XM_004947757
- XM_015283483
- XM_015296276
- XM_015296268
- XM_015278325
- XM_015289820
- XM_004935896
- XM_015276514
- XM_015298020
- XM_015284279
- XM_015281617
- XM_421290
- XM_015284968
- XM_015284687
- XM_015284688
- XM_015285145
- XM_003642612
- XM_015286333
- XM_421655
- XM_015284848
- XM_015297546
- XM_015297543
- XM_004941096
- XM_015286331
- XM_015295906
- XM_015289373
- XM_015277337
- XM_015276513
- XM_015291436
- XM_429188
- XM_015289372
- XM_004938382
- XM_015293918
- XM_015296272
- XM_004947756
- XM_015298027
- XM_015287276
- XM_015298026
- XM_015277334

microRNA: gga-miR-19b-5p
